Organism: Homo sapiens
Source: Harmonizome dataset PFOCR Pathway Figure Associations 2024
Set type: pathway
Association: protein-pathway associations extracted from figures in published literature
Measurement: association by literature curation

Genes (10):
IL1A, IRAK1, IRAK2, IRAK3, IRAK4, MYD88, RELA, TAB1, TAB2, TRAF6

Gene list: PMC10296711__F8
Schematic illustration of the TLR/IL1/IRAK/NFKB inflammatory signaling pathway axis (Pathway Figure Optical Character Recognition, )
Study: PMC10296711
Link: https://pfocr.wikipathways.org/figures/PMC10296711__F8.html
